SH3GL1
Homo sapiens, Harmonizome dataset Pathway Commons Protein-Protein Interactions

SH3-domain GRB2-like 1. This gene encodes a member of the endophilin family of Src homology 3 domain-containing proteins. The encoded protein is involved in endocytosis and may also play a role in the cell cycle. Overexpression of this gene may play a role in leukemogenesis, and the encoded protein has been implicated in acute myeloid leukemia as a fusion partner of the myeloid-lymphoid leukemia protein. Pseudogenes of this gene are located on the long arm of chromosomes 11 and 17. Alternatively spliced transcript variants encoding multiple isoforms have been observed for this gene. [provided by RefSeq, Jan 2011] (NCBI Entrez Gene Database, 6455)

Link: http://www.ncbi.nlm.nih.gov/gene/6455
Set type: interacting protein
Association: protein-protein associations from low-throughput or high-throughput protein-protein interaction data
Measurement: association by data aggregation

Genes (72):
AARSD1, ACTR2, ACTR3, ANP32B, ARHGAP8, ARPC1A, ARPC2, ARPC4, ARPC5, ARPC5L, ATG13, AXIN1, B3GAT1, BAG1, CALR, CALU, CREBBP, CRTAP, DNM1, DNM1L, DNM2, DNM3, DPPA4, DPYSL4, FUBP1,
GPKOW, GTF2E1, GTF2F2, HSBP1, ITSN2, KHDRBS1, KIFBP, LAP3, LONP2, LRRK2, MAP4, NFS1, NIF3L1, NSUN2, PDCD6IP, PFDN1, PFDN5, PLK1, PML, PRKACA, PRMT1, PTK2, PTPRO, RB1CC1, RPA1,
SEPTIN8, SH2D4A, SH3D19, SH3GL2, SH3GL3, SH3GLB1, SH3GLB2, SH3KBP1, SMCR8, SRC, SYNJ1, THG1L, TP53RK, TPRKB, TRIM33, TRMT10A, TTC1, UBC, ULK1, VIM, WASHC3, YWHAZ
